Set: Abnormal Respiratory Motile Cilium Physiology MP:0011055
Species: Mus musculus
Database: Enrichr library MGI Mammalian Phenotype Level 4 2024
Set type: genes associated with a phenotype
Resource: http://www.informatics.jax.org/

Genes (20):
- Nme7 (NME/NM23 family member 7)
- Odad3 (outer dynein arm docking complex subunit 3)
- Pcsk5 (proprotein convertase subtilisin/kexin type 5)
- Spag17 (sperm associated antigen 17)
- Dnah11 (dynein, axonemal, heavy chain 11)
- Ttll1 (tubulin tyrosine ligase-like 1)
- Dnah5 (dynein, axonemal, heavy chain 5)
- Drc1 (dynein regulatory complex subunit 1)
- Daw1 (dynein assembly factor with WDR repeat domains 1)
- Ropn1l (ropporin 1-like)
- Tekt2 (tektin 2)
- Dnaaf4 (dynein axonemal assembly factor 4)
- Drc4 (dynein regulatory complex subunit 4)
- Pierce1 (piercer of microtubule wall 1)
- Dnaaf5 (dynein, axonemal assembly factor 5)
- Odad2 (outer dynein arm docking complex subunit 2)
- Ak7 (adenylate kinase 7)
- Hydin (HYDIN, axonemal central pair apparatus protein)
- Ap1b1 (adaptor protein complex AP-1, beta 1 subunit)
- Clxn (calaxin)
